Organism: Xenopus tropicalis
Source: Gene Ontology annotations
Aspect: biological process
Evidence codes: IBA biological aspect of ancestor; IEA electronic annotation

Genes annotated directly (2):
- fbxo22 (F-box protein 22): involved in, IBA
- mymk (myomaker, myoblast fusion factor): acts upstream of or within, IEA

Further genes annotated to more specific terms (4):
myf5, myf6, myod1, myog

GO term: regulation of skeletal muscle fiber development
Any process that modulates the frequency, rate or extent of skeletal muscle fiber development. Muscle fibers are formed by the maturation of myotubes. They can be classed as slow, intermediate/fast or fast.
Identifier: GO:0048742
Synonyms: regulation of skeletal muscle fibre development; regulation of skeletal myofiber development; regulation of skeletal myofibre development
Parent terms: is a regulation of myotube differentiation; is a regulation of cell development
Regulates: regulates skeletal muscle fiber development
Child terms with annotated genes: positive regulation of skeletal muscle fiber development (4)
